microRNA set: GO2000727 positive regulation of cardiac muscle cell differentiation
Species: Mus musculus
Database: miEAA, miRWalk GO mature

microRNAs (15):
- mmu-miR-27b-3p
- mmu-miR-425-5p
- mmu-miR-128-3p
- mmu-miR-26a-5p
- mmu-miR-34b-5p
- mmu-miR-17-5p
- mmu-miR-16-5p
- mmu-miR-15a-5p
- mmu-miR-181a-5p
- mmu-miR-9-5p
- mmu-miR-223-3p
- mmu-miR-24-3p
- mmu-miR-34a-5p
- mmu-miR-19b-3p
- mmu-miR-541-5p
